Organism: Candidozyma auris
Source: Gene Ontology annotations
Aspect: biological process
Evidence codes: IEA electronic annotation

Genes annotated directly (1):
- B9J08_000442: acts upstream of or within, IEA

GO term: regulation of mRNA stability involved in response to oxidative stress
A process of regulation of mRNA stability that is involved in a response to oxidative stress.
Identifier: GO:2000815
Parent terms: is a regulation of mRNA stability involved in response to stress; part of response to oxidative stress
